Organism: Homo sapiens
Source: Enrichr library Virus-Host PPI P-HIPSTer 2020
Set type: human proteins that interact, or are predicted to interact, with a virus or viral protein
Resource: http://phipster.org/

Genes (20):
STAT3, GRB2, YWHAH, YWHAE, UBC, YWHAG, ESR1, HSPA4, YWHAQ, YWHAZ, ATM, EP300, SFN, STAT1, APP, SRC, CTNNB1, BRCA1, YWHAB, BAG3

Gene list: Human adenovirus B3 L1 protein pIIIa (gene: L1)
